Organism: Homo sapiens
Source: miEAA, GO Annotations indirect mature

microRNAs (1):
- hsa-let-7i-5p

microRNA set: bud dilation involved in lung branching (GO:0060503)
